male meiosis chromosome separation
Gallus gallus, Gene Ontology annotations

The process in which paired chromosomes are physically detached from each other during male meiosis.

Identifier: GO:0051308
Synonyms: chromosome separation during male meiosis; male meiosis chromosome resolution
Parent terms: is a male meiosis chromosome segregation; is a meiotic chromosome separation
Aspect: biological process
Evidence codes: IBA biological aspect of ancestor; IEA electronic annotation

Genes annotated directly (1):
- M1AP (meiosis 1 associated protein): involved in, IBA; IEA
